Organism: Homo sapiens
Source: Enrichr library Rummagene kinases
Set type: gene sets mined from supplementary tables of open-access papers
Resource: https://rummagene.com/

Genes (639):
CALCOCO2, ERO1B, MTURN, FOXN3, TMEM131L, OPN4, PREX2, NTRK2, NAALADL2, EVA1C, NADK2, EGFR, ZNF667, ZBTB8A, LMO4, EPC2, TSC22D3, CRADD, HBP1, PPM1B, AMY2B, CADPS2, EVL, TMEM74B, APP,
FIGN, PPP2R5A, SRGAP1, SNTB1, MMUT, GATA6, ANTXR2, EPHA4, PCOLCE2, TBCK, TTC28, ADHFE1, OR7C2, MED13L, ZNF704, LRRC37A, ABCA9, PIP4K2A, SIL1, IL1RAPL1, AFF2, AMY1A, AK3, LRRC37B, NFIA,
RGS6, CRYGS, NAA16, CFLAR, EFCAB6, SPIRE1, TIPARP, LIMD1, TNS3, DENND3, NPAS3, PPP2CB, PER1, SERTAD2, ZDHHC21, CRACR2A, KYAT1, ZRANB1, MYLIP, GRID2IP, NOS1AP, NIBAN1, KIAA1614, FKBP5, LDLRAD4,
MAML3, CCDC39, NRK, ADAM33, IFT54, FGF14, GHR, KAT6B, ELOVL5, RASSF4, SCN3A, PIK3CA, BAIAP2L2, TCF7L2, LAMA3, NHS, CLASP1, HSPG2, MYO15B, BMP2, PPARG, LPP, ZDHHC11B, ABCA5, GNB5,
ATG10, CCDC3, C2CD5, CDCA7L, RNF180, ZBTB16, TMEM170B, ABHD3, CCDC40, TMEM50B, THRB, SLC35F5, RCBTB1, SUSD5, TMEM8B, RREB1, YPEL1, TASOR, SOS2, HERC3, IPO11, FMN1, NFASC, ARL15, ALDH6A1,
NRBP2, L3MBTL4, WWC2, CDK8, RAB11FIP3, ALDH1L2, LAMA2, PCMTD2, GLS, DOCK5, IP6K3, TUBA1C, NPPB, MAN1A1, ARHGAP10, ST8SIA6, SMARCD3, CEP120, C5, MXD4, KDM3A, PRELID2, PHF3, FAIM, CLIP4,
SLC23A2, LRFN5, RFNG, TARS3, RUSC2, LNX2, TP53INP2, RALGAPA2, PPIP5K2, ERCC6, DOCK9, RNF115, SVIL, TBC1D1, BICC1, ANO4, HBB, ITPKC, CHST10, PWWP3B, ZNF483, TACR1, RAB40A, PTPRG, TOR1AIP1,
FAM186A, TCP11L2, NIPAL2, CRTC3, ROR1, RAP2A, IQCN, TRANK1, MOB3B, DIP2C, BACH2, ANKRD29, PTPN14, SRSF12, RFC3, PDE9A, NCKIPSD, SPEF2, INPP5A, GEMIN8, DNA2, RMND5A, STON1-GTF2A1L, PPIL6, PAPSS2,
XYLT1, FHL5, TFDP2, BCL7A, ELMO1, NCOA3, SMAD9, AKAP6, PELI2, CCDC28A, BBS2, SOX13, RAB4A, FOXP4, SERPINI2, TBL1Y, CHIC2, PLD5, ZMAT1, SLC25A33, SLC6A1, LIN52, REPS2, SPSB1, SCARA3,
LONRF1, SHROOM3, ARHGAP21, RAB40B, CCDC68, CCDC149, RBM14, SLC38A2, GAB1, ARHGEF26, RNF217, CLIC4, FZD3, ABAT, MTSS1, PGR, KLHL36, LRRK2, ZNF382, WDR17, DDX60, SMAD1, TAF5L, FBXW4, HERPUD2,
LEPR, SLC39A11, FMO4, KALRN, GSDME, DNAI4, ANXA4, ACADSB, ZNF827, PKNOX2, CTNNAL1, CENPC, NUMBL, LRRK1, KIF5C, STK17B, MAP6, HBD, MB, ETV5, IDS, BCKDHB, SCN7A, ST6GAL1, ATG2B,
N4BP2L1, P2RY14, FSTL4, CCDC122, BCL2L11, CARMIL1, MAN2A1, ATP10D, RPS6KA2, NHSL1, MID2, PIWIL4, SLC25A27, SPATA18, ECHDC2, CILK1, GRB10, CACNA1A, SSBP3, SEMA6D, L3MBTL3, CHST7, MYO1E, LRRC17, RAPGEF1,
ZNF471, KIZ, SLC24A3, SP4, KCTD3, DGKG, SMIM13, ADARB2, METTL4, AGPAT3, ZNF670, RESF1, MYOCD, ARHGAP33, SH3RF3, PCED1B, PTGR1, SLC25A29, DYNLT5, DMTF1, IRAK3, AMY2A, KIF13A, ZHX3, HYKK,
CTDSPL, LGR6, GPC6, CCDC146, MAP2, TUB, KLF15, CTIF, ATP9A, CSNK1E, UBXN2A, KLHL29, DENND1A, UPB1, ERC1, EEF1A2, ICA1L, MYH11, PDGFC, FAM117B, ZFP2, ZXDC, MTM1, ANKAR, PRICKLE1,
PARD3B, DYRK1B, PLCB1, IQSEC1, MSRB2, OSBPL6, AMY1B, TK2, VCL, FBXO32, PRLR, MAP2K6, SLC1A3, DLD, CPED1, LRRC37A3, IGF1R, AFF3, ZBTB7C, ATP10A, PRTG, CNNM2, CABP1, CLMN, STON1,
BICRAL, ZFYVE28, LENG8, BDH2, SKP2, SHOC1, ARGLU1, SLC35D1, EFHD1, LRIG3, ZFHX3, RASAL2, JDP2, NEXN, CNOT6L, NDUFAF5, PRIMPOL, BOD1L1, ADGRA3, ZDHHC11, CHURC1-FNTB, ZNF846, LRRC37A2, CDK19, TPCN1,
CAPRIN2, JAK1, UST, SLC19A2, MED12L, MBOAT2, STOX2, RCAN2, LGR4, PAM, MDM2, TFCP2L1, RBM14-RBM4, STAT4, PHF21B, BBOF1, ITGA4, ANKS1A, NTRK3, NNMT, TMTC1, JMY, TAPT1, KCNAB1, ABCA6,
CCND3, WEE1, CDS2, ULK2, TMCC3, SLC9B1, COPZ2, PYROXD2, KANSL1, TBCD, TPTEP2-CSNK1E, TEX29, ARHGAP44, MTARC1, OSBPL9, ANKRD16, SLC67A1, SPDYA, PYGO1, DTNA, TP53INP1, PPP2R2D, KLF12, CCDC171, RFTN2,
KCNB1, FUT8, RGS7BP, DNAAF10, ITGA8, ANKRD33B, NDUFAF6, THSD7A, ACOX2, JAK2, EIF4E3, ZBTB10, MOK, FAT3, CELF2, LONRF2, FAM111A, MBOAT1, GSAP, HEG1, NOXA1, ELN, UPP2, FILIP1, HHAT,
BCL6, MDFIC, TOGARAM2, PRICKLE2, KIF7, TXNRD3, HSD17B4, PBX3, AASS, DZIP1, AUH, KLHL24, SESN3, SORT1, HSDL2, SGMS1, KCNMB4, CERS6, APBA1, IQGAP2, GATAD1, FAM20C, TENT4B, CPEB3, MERTK,
FNTB, IP6K2, AMY1C, CEP350, LIFR, FOXN2, DOCK8, CPM, PLXNA2, TBL1X, PID1, PLPP3, UBN2, GABBR1, MFHAS1, MRC1, ZNF189, FLT1, SETD7, OGFRL1, ATOSA, PRRG4, ATAD2, NEXMIF, DOK6,
HCLS1, FBF1, MEGF9, LAMB1, BICD1, N4BP2, TRMT1L, PPP1CB, ERP27, MAP3K3, CSAD, ALDH5A1, PTPN13, SLC38A11, PACSIN2, SETD3, RGS11, CDYL, PRMT7, MEF2D, CSRNP3, SWAP70, SLC66A3, RAPGEF2, ALDH1L1,
TMEM51, CNKSR2, PRPS1, FBN1, DHTKD1, RFTN1, PHYHD1, RAB15, FOXO1, KAT2B, CYP7B1, NCOA7, AGFG2, TLK1, NCOA2, ACSM3, LRRC8A, LRP11, FOXO3, WNK3, KLF9, SLC25A45, AFF1, PHF10, ABTB2,
EAF2, NDRG1, NFIX, MYCBP2, RBBP6, EFNB2, RAPGEF5, OR7C1, RANBP3L, BEND7, SULF1, AKNA, TMEM38B, GPCPD1, JADE1, KREMEN1, REEP1, HECA, STAU2, RRAS2, HAPLN2, KCNQ3, KLF7, LEKR1, SAP25,
SLC44A1, SLC10A7, EZH1, SFMBT2, SLC4A7, AMPH, TOX2, PNPLA7, TPM1, TMX4, RANBP17, PIGZ, CREBRF, SLC66A2, MAP3K5, RAB8B, SAMHD1, GAB3, ELF1, PARP4, TMEM108, ZFAND5, PPM1K, NPPA, CAT,
ANKRD6, ARHGEF7, CDK14, KDM1A, PCDH9, PLXDC2, EEF2K, POLE, IRS2, FBXO34, PPM1H, CFAP70, SAP30L, RAB40AL

Set: PMC9528698-NIHMS1835045-supplement-Supp Table 23.xlsx-TTN control-Gene TTN
Study: PMC9528698
